Organism: Homo sapiens
Source: Enrichr library Rummagene signatures
Set type: gene sets mined from supplementary tables of open-access papers
Resource: https://rummagene.com/

Labelled up (196):
CT47B1, VSIG2, LCE3E, SMCP, PSG8, SFTPA2, CRP, GSTA5, CLEC1B, KRT33A, ITLN1, SERPINB11, A4GNT, DMBT1, PGA4, PSG3, AGR2, CSH1, LY6D, TYRP1, PTCHD3, CT47A3, TRIM40, SERPINA7, OR4D10,
KRT35, CWH43, SPRR2A, PRDM9, MSMB, GSTA2, SPRR2E, SACK1A, PIGR, MUCL3, CXCL17, SLC45A2, PRB2, CACNG5, CALML5, CT47A10, SPRR2B, CLDN2, UGT2B15, SFTPB, CT47A12, LCE3D, PSG1, KLK5, CSH2,
SACK1B, WFDC9, SERPINA11, KRT14, LCE1E, CEACAM5, CT47A2, SPRR2F, OR4F5, GKN1, LCE1B, UGT2B7, REG3G, CSHL1, OR6K3, FRG2, KRT77, CEACAM7, OR5M8, SCGB2A1, ERN2, PRB1, PSG4, CEACAM3, PSG6,
FAM135B, UGT2B4, SPRR2D, OR4F17, GH1, SCGB2A2, TRPM1, FGFBP1, OR10G7, CT47A5, ITLN2, CEACAM6, CT47A7, SUCNR1, KRTAP13-4, KRT28, LCE3B, CEACAM4, SFTPA1, CTSE, CT47A1, B3GNT6, TFF2, CT47A8, OR4F4,
CRISP1, OR5B21, DPPA3, PGA5, CCDC63, ANXA10, UGT2B10, PAH, SERPINI2, BPIFB1, HEPHL1, ADGRG7, PRB4, DEFB103A, UGT2B17, TYR, PGC, OR9G4, DEFB103B, LCE3C, REG1A, SGCZ, MT4, CD177, GKN2,
CACNG3, F9, CHIT1, SPRR2G, DUOXA2, GABRA6, UGT2B28, CT47A4, KRTAP13-2, CT47A9, TFF1, FAM47DP, GABRA4, UGT2B11, OLFM4, IVL, PRB3, SPINK1, LCE3A, FAM47A, IRS4, RHBG, CR2, PGA3, OR10G8,
CT47A6, FRG2C, OR7D4, OR10G9, GPX2, CSF3, PRH2, MMP12, FAM3D, FAM47B, CT47C1, PPY, REG1B, PRDM7, ATP4A, KRTAP3-3, HCN1, DNTT, KRT25, PSCA, CLDN18, LIPF, CNGA3, OTOL1, FAM47C,
CA6, REG3A, BMP10, PSG7, PSG9, GSTA3, GSTA1, SPATS1, OR10G4, PRH1, CT47A11, CEACAM1, FRG2B, LCE1C, GH2, GLT6D1, PPP1R17, FCAMR, LCN2, AADAC, CLEC2D

Gene set: PMC8034723-pone.0248984.s003.xlsx-SARC-highELF4 Up Genes-Hugo Symbol
Study: PMC8034723
